Organism: Rattus norvegicus
Source: Rat Genome Database disease ontology annotations
Evidence codes: ISO sequence orthology

Genes annotated directly (1):
- Mir21 (microRNA 21): ISO PMID:26010154

Disease: cervicitis
A cervix disease that is characterized by inflammation of the cervix.
Identifier: DOID:2568
Synonyms: cervicitides; uterine cervicitis
Parent terms: is a cervix disease
